DGIdb Drug Targets 2026
Organism: Homo sapiens
Source: Harmonizome
Sets of proteins targeted by drugs by data aggregation

INDINAVIR SULFATE: KDM4A, AR
PIPERONAL: AR
MEPTAZINOL: BCHE, OPRM1
PAM_16A: ANO1
INDISULAM: RBM39, ATR, CA7, ATM, CA1
LOFEPRAMINE: SLC6A4, SLC6A2, GMNN, VDR
ARGIPRESTOCIN: AVPR1B, OXTR, AVPR2, AVPR1A
GI254023X: ADAM10, ADAM17
NUTLIN-3: MDM2, TP53, BRAF
  A Nutlin that has formula C30H30Cl2N4O4. (Chemical Entities of Biological Interest Ontology, CHEBI_46742)
LOMUSTINE: ADK, METTL3, MGMT, EGFR, IDH1
LICOFELONE: ALOX5, PTGS2
CP-640186: ACACA, ACACB
TALETRECTINIB: ROS1, EML4, NTRK1, NTRK3, NTRK2, ALK
VE-821: ATRX, ATR
TOLIMIDONE: LYN
AZAMETHIPHOS: NFE2L2, AR
  An organochlorine acaricide that has formula C9H10ClN2O5PS. (Chemical Entities of Biological Interest Ontology, CHEBI_38578)
AMBAZONE: USP1, VDR, AR
AZELAPRAG: APLNR
HEMICHOLINIUM-3: SLC44A1, SLC5A7, ALDH1A1, EHMT2
FMS-RELATED TYROSINE KINASE 3 LIGAND: FLT3
PAN-RAF INHIBITOR XP-102: BRAF
FLAVOKAWAIN B: ATXN2, VDR
CPUY192018: KEAP1
4-NONYLPHENOL: RORC, ESR1, KCNH2, ALDH1A1, NFE2L2
  A member of the class of phenols that is phenol which is para-substituted with a nonyl group. (Chemical Entities of Biological Interest Ontology, CHEBI_34440)
UDP-GALACTOSE: GPR17, P2RY14
R-954: BDKRB1
WWGKKYRASKLGLAR: C3AR1
AMBENONIUM: ACHE
SODIUM OXYBATE: GABBR2, ALDH5A1, GABBR1
LOTEPREDNOL: ANXA1, NR3C1, NFE2L2, AR
  A steroid acid ester that has formula C21H27ClO5. (Chemical Entities of Biological Interest Ontology, CHEBI_50848)
